positive regulation of cardiac muscle cell apoptotic process
Macaca mulatta, Gene Ontology annotations

Any process that increases the rate or extent of cardiac cell apoptotic process, a form of programmed cell death induced by external or internal signals that trigger the activity of proteolytic caspases whose actions dismantle a cardiac muscle cell and result in its death.

Identifier: GO:0010666
Parent terms: is a positive regulation of striated muscle cell apoptotic process; is a regulation of cardiac muscle cell apoptotic process
Regulates: positively regulates cardiac muscle cell apoptotic process
Aspect: biological process
Evidence codes: IEA electronic annotation; ISS sequence or structural similarity

Genes annotated directly (3):
- ADRB1 (adrenoceptor beta 1): involved in, IEA; ISS
- ADRB2 (adrenoceptor beta 2): involved in, IEA; ISS
- LTK (leukocyte receptor tyrosine kinase): involved in, IEA
